Organism: Mus musculus
Source: MSigDB 2026.2.Mm, Mammalian Phenotype Ontology

Members (31):
4933434E20Rik, Aldh1a2, Brd2, Chrd, Chtop, Cited2, Cmip, Col4a2, Crkl, Eya1, Fbln1, Fgf15, Gbx2, H13, Hoxa1, Kat6a, Morc2a, Myo9a, Nsun2, Pax3, Pax9, Plxnd1, Prmt7, Rala, Sec24b,
Tbx1, Tcf7l2, Tfap2a, Tgfb2, Vangl2, Vegfa

Gene set: MP_ABERRANT_ORIGIN_OF_THE_RIGHT_SUBCLAVIAN_ARTERY
the right subclavian artery arises from an atypical location on the aortic arch or the proximal descending aorta
Exact source: MP:0010465
